Effector CD8+ T cell, Kidney
Homo sapiens, CellMarker 2.0

Cell Ontology: CL:0001050
Papers: How Many Cell Types Are in the Kidney and What Do They Do. Annual review of physiology 2021 (PMID 34843404)
Tissue: Kidney
Condition: normal

Marker genes (9):
- CCL5 (C-C motif chemokine ligand 5): review (PMID 34843404)
- CD3D (CD3 delta subunit of T-cell receptor complex): review (PMID 34843404)
- CD3G (CD3 gamma subunit of T-cell receptor complex): review (PMID 34843404)
- CD8A (CD8 subunit alpha): review (PMID 34843404)
- CD8B (CD8 subunit beta): review (PMID 34843404)
- HCST (hematopoietic cell signal transducer): review (PMID 34843404)
- LCK (LCK proto-oncogene, Src family tyrosine kinase): review (PMID 34843404)
- Ms4a4b: review (PMID 34843404)
- NKG7 (natural killer cell granule protein 7): review (PMID 34843404)
